# regulation of erythrocyte differentiation

Organism: Homo sapiens
Source: Harmonizome dataset GO Biological Process Annotations 2023
Set type: biological process
Association: gene-biological process associations from curated gene annotations
Measurement: association by literature curation

Any process that modulates the frequency, rate or extent of erythrocyte differentiation. (Gene Ontology, GO_0045646)

Genes (37):
ABCB10, ACVR1B, ACVR2A, ANKRD54, ARNT, BRD1, CDK6, ETS1, FOXO3, GATA1, HIF1A, HMGB2, HOXA5, HSPA1A, HSPA1B, HSPA9, INHBA, LDB1, LYN, MAFB, MAPK11, MAPK14, MED1, MIMS2, NCKAP1L,
PRKDC, PRMT1, RHEX, SPI1, STAT1, STAT3, STAT5B, TAL1, ZFP36, ZFP36L1, ZFPM1, ZNF16

Link: http://amigo.geneontology.org/amigo/term/GO_0045646
